# Anaplastic Ependymoma

Organism: Homo sapiens
Source: DisGeNET, curated associations
Class: Neoplastic Process

Associated genes (6):
- EPHB2 (EPH receptor B2): score 0.30; CTD; 1 papers
- GDNF (glial cell derived neurotrophic factor): score 0.30; CTD; 1 papers
- RAB3A (RAB3A, member RAS oncogene family): score 0.30; CTD; 1 papers
- BCL7C (BAF chromatin remodeling complex subunit BCL7C): score 0.30; CTD; 1 papers
- ZNF668 (zinc finger protein 668): score 0.30; CTD; 1 papers
- RTBDN (retbindin): score 0.30; CTD; 1 papers

UMLS: C0280788
